Organism: Homo sapiens
Source: DSigDB
Evidence: PubChem bioassay activity

Targets (7):
- BLM (BLM RecQ like helicase): Potency 35.4813 uM
- DRD3 (dopamine receptor D3)
- ESR1 (estrogen receptor 1): Potency 23.7101 uM
- GNAI1 (G protein subunit alpha i1)
- POLK (DNA polymerase kappa): Potency 29.9349 uM; Potency 31.6228 uM
- PPARG (peroxisome proliferator activated receptor gamma)
- RGS12 (regulator of G protein signaling 12)

Compound: fluorescein
